decreased chromatin silencing at centromere central core
Schizosaccharomyces pombe, PomBase single-locus phenotype annotations

A cellular process phenotype observed in the vegetative growth phase of the life cycle in which the chromatin silencing at the central core of the centromeric regions is decreased.

Identifier: FYPO:0003217
Synonyms: decreased chromatin silencing at centromere central core during vegetative growth; reduced chromatin silencing at centromere central core
Parent terms: is a abnormal chromatin silencing at centromere central core

Genes whose perturbation gives this phenotype (28):
- sim3 (CENP-A chaperone, NASP family, Sim3): sim3-143 (amino_acid_mutation, Not assayed or wild type, reporter gene assay) PMID:18158900; sim3-205 (amino_acid_mutation, Not assayed or wild type, reporter gene assay) PMID:18158900
- clr1 (SHREC complex intermodule linker subunit Clr1): clr1-5 (unknown, Not assayed or wild type, reporter gene assay) PMID:9755190
- dis3 (3'-5' exoribonuclease subunit Dis3): dis3-54 (amino_acid_mutation, Not assayed or wild type, reporter gene assay) PMID:17380189; dis3-54 (amino_acid_mutation, Not assayed or wild type, reporter gene assay) PMID:42231506
- fta2 (CENP-P family protein Fta2): fta2-292 (amino_acid_mutation, Not assayed or wild type, transcript expression level) PMID:16855021
- pol1 (DNA-directed DNA polymerase alpha catalytic subunit POL1): swi7-1 (amino_acid_mutation, Not assayed or wild type, reporter gene assay) PMID:11387218; swi7-H4 (unknown, Not assayed or wild type, reporter gene assay) PMID:18493607; swi7-H4 (unknown, Not assayed or wild type, reporter gene assay) PMID:11581276
- pob3 (histone H2A-H2B chaperone, FACT complex subunit Pob3): pob3delta (deletion, reporter gene assay) PMID:17614284; pob3delta (deletion, reporter gene assay) PMID:38479839
- dbp7 (ATP-dependent RNA helicase Dbp7): dbp7deltaC- (partial_amino_acid_deletion, Not assayed or wild type, reporter gene assay) PMID:42231506; dbp7delta (deletion, reporter gene assay) PMID:42231506; dbp7deltaM-172-366 (partial_amino_acid_deletion, Not assayed or wild type, reporter gene assay) PMID:42231506; 1 more
- mcl1 (DNA polymerase alpha accessory factor Mcl1): cos1-86 (partial_amino_acid_deletion, Not assayed or wild type, reporter gene assay) PMID:18493607; cos1-7 (amino_acid_mutation, Not assayed or wild type, reporter gene assay) PMID:18493607; cos1-17 (amino_acid_mutation, Not assayed or wild type, reporter gene assay) PMID:18493607; 3 more
- mis6 (centromere connector protein mis6): mis6-302 (amino_acid_mutation, Not assayed or wild type, transcript expression level) PMID:12719471; mis6-302 (amino_acid_mutation, Knockdown, reporter gene assay) PMID:35970865
- rnh1 (ribonuclease H Rnh1): rnh1delta (deletion, reporter gene assay) PMID:42231506; rnh1+ (wild_type, Overexpression, reporter gene assay) PMID:42231506
- hst4 (histone deacetylase, Sirtuin family, NAD-dependent Hst4): hst4delta (deletion, reporter gene assay) PMID:17446861; hst4delta (deletion, transcript expression level) PMID:10512858
- dpb4 (DNA polymerase epsilon subunit Dpb4): dpb4delta (deletion, reporter gene assay) PMID:38479839
- iec1 (Ino80 complex subunit Iec1): iec1delta (deletion, reporter gene assay) PMID:28904333
- arp8 (Ino80 complex subunit Arp8): arp8delta (deletion, reporter gene assay) PMID:28904333
- dpb3 (DNA polymerase epsilon Dpb3): dpb3delta (deletion, reporter gene assay) PMID:38479839
- cnp1 (centromere-specific histone H3 CENP-A): cnp1-76 (amino_acid_mutation, Not assayed or wild type, reporter gene assay) PMID:17677001; cnp1-169 (amino_acid_mutation, Not assayed or wild type, reporter gene assay) PMID:17677001; cnp1-1 (amino_acid_mutation, Not assayed or wild type, reporter gene assay) PMID:28904333; 1 more
- clr2 (SHREC complex subunit Clr2): clr2delta (deletion, cell growth assay) PMID:24475199
- ies2 (Ino80 complex subunit Ies2): ies2delta (deletion, reporter gene assay) PMID:28904333
- mal2 (kinetochore protein mal2): mal2-1 (amino_acid_mutation, Not assayed or wild type, reporter gene assay) PMID:12242294
- mis15 (kinetochore protein Mis15): mis15-68 (amino_acid_mutation, Not assayed or wild type, reporter gene assay) PMID:35970865
- pst1 (Clr6 I prime and Rpd3L histone deacetylase complex subunit Pst1): pst1-1 (partial_amino_acid_deletion, Not assayed or wild type, cell growth assay) PMID:12526748
- pli1 (SUMO E3 ligase Pli1): pli1delta (deletion, reporter gene assay) PMID:15359282; pli1-C321S (amino_acid_mutation, Not assayed or wild type, reporter gene assay) PMID:15359282
- mcm2 (MCM DNA helicase complex subunit Mcm2): mcm2-2a (amino_acid_mutation, Not assayed or wild type, reporter gene assay) PMID:38479839
- clr3 (class 2 histone deacetylase Clr3): clr3delta (deletion, reporter gene assay) PMID:11884604; clr3-735 (amino_acid_mutation, Not assayed or wild type, reporter gene assay) PMID:9755190
- ino80 (chromatin-remodeling ATPase Ino80): ino80-11 (amino_acid_mutation, Not assayed or wild type, reporter gene assay) PMID:28904333
- ies6 (Ino80 complex subunit Les6): ies6delta (deletion, reporter gene assay) PMID:28904333
- hrp1 (CENP-A chaperone, CHD family Hrp1): hrp1delta (deletion, reporter gene assay) PMID:28904333
- fft3 (protein Fft3): fft3delta (deletion, reporter gene assay) PMID:21437270
